# quinol-cytochrome-c reductase activity

Organism: Nakaseomyces glabratus CBS 138
Source: Gene Ontology annotations
Aspect: molecular function
Evidence codes: IEA electronic annotation

Enables the transfer of a solute or solutes from one side of a membrane to the other according to the reaction: a quinol + 2 Fe(III)-cytochrome c = a quinone + 2 Fe(II)-cytochrome c + 2 H+(out).

Genes annotated directly (1):
- cytB: enables, IEA

Identifier: GO:0008121
Parent terms: is a electron transfer activity; is a proton transmembrane transporter activity; is a oxidoreduction-driven active transmembrane transporter activity; is a oxidoreductase activity, acting on diphenols and related substances as donors; is a active monoatomic ion transmembrane transporter activity
